ZBTB33 (zinc finger and BTB domain containing 33)
Homo sapiens, ChEA3 tissue library, prostate

Content: genes co-expressed with the factor in samples of this tissue

Co-expressed genes (300):
JADE3, CAPRIN1, PRRG1, FAM199X, ZBTB6, ZNF770, GPAM, RANBP6, CCDC47, CAAP1, DLD, RNF6, IPO7, MMGT1, TRUB1, VAMP7, NECAP1, PRELID3B, OPA1, EXOC5, MBLAC2, FAF2, GTF2A1, ARPP19, CCDC117,
POLR2B, UBE4A, EIF1AX, MTFR1, KLHL9, INTS2, LNX2, PIGW, COPS3, ZNF287, CUL4B, BBS10, MIER3, CCNG1, PPP6C, API5, RMI1, C6orf120, ATG4A, DLAT, CCNT1, KDM1B, PRRC1, SMU1, PDHX,
YWHAG, PPAT, GDI2, EID1, PIK3R4, PUS3, OSBP, CNOT7, AAGAB, PSMD10, SLC9A6, GSK3B, PEX12, PLAA, TMEM184C, ABCB7, PHF6, TMX2, SGPP1, TRMT10C, RHOT1, FBXO28, CNOT6, MTCH2, CCT2,
IPO8, ZNF92, DHX40, UBE3C, LAMP2, CARNMT1, ZNF138, MAGEA6, SLC39A9, GTF2E1, KIFBP, FAM114A2, SMIM13, G3BP1, DDX6, NCBP2, SMG8, NKRF, RBM18, MICU2, UTP18, FASTKD5, CFAP97, GID8, MAK16,
POLR3B, NOL11, LARP4, MFAP3, XPOT, POLR3F, DCTN4, RRN3, CSAG1, GHITM, MTPN, MRPS35, RC3H2, AIFM1, RAD23B, ZBED4, C1QBP, TRIM23, RMND5A, GRPEL2, RBBP9, CDC23, TIGD2, ZW10, RCN2,
HNRNPK, MAGEA3, UBE2G1, ZFP91, HNRNPH2, GLE1, HNRNPF, WDR3, MARS2, EIF3M, AGGF1, RGS9BP, DDX21, GFM2, MTMR6, HBS1L, TCP1, ISCA1, HTR2C, PTER, TOMM22, NSF, MRPL45, MAGEA12, RABL3,
YWHAE, STRAP, PRKACB, PET117, GRSF1, ASB7, MME, PPID, RRM2B, THNSL1, REEP3, MBTPS2, ACAT1, COPS2, RAD17, SET, SELENOI, TAF9B, STYX, STXBP5L, VBP1, LRRC58, EIF2A, ERI2, AGK,
CCT8, AFG3L2, HAUS6, KLHL11, EIF2S3, ZFP1, PSMC2, ZNF146, OLA1, CDK8, FBXO45, KBTBD7, G3BP2, PRPS1, DCUN1D1, VDAC1, MAGEA2, RARS1, PDK3, FECH, ZNF41, C5orf15, AQR, XPO7, LYPD8,
PPA1, FRAT2, HSPD1, WDR82, FIGNL1, POGLUT2, E2F3, PARP4, GTPBP10, AIF1L, IL17D, CS, UQCRC2, CDK5R1, SERBP1, DCUN1D5, IGHV1OR15-6, SEPTIN3, TIMMDC1, RTL6, NUS1, CCT6A, RPAP3, ENOPH1, TMED7,
PTGES3, MTMR1, ETFA, ALOX15, UBQLN2, FYTTD1, TWF1, COPB1, NUDT16L2P, TBK1, ABHD10, MCTS2, C2orf69, KDM6A, PRMT9, SFXN1, NUP160, VPS37A, SSX2IP, DLG3, HLTF, ZNF232, PAICS, MIS12, SEC23IP,
PSMD12, CKMT1B, AMMECR1, CPNE3, ADNP2, NPM1, SNX4, SCML2, PNPO, ZDHHC20, STARD7, ZNF420, UBQLN1, ATP5F1B, GMPS, FANCF, POT1, SLC27A2, IFT56, EIF2S1, CAND1, C9orf43, AK4, FAM218A, UTP15,
MIEF1, TP53RK, DCP2, HSDL2, NLRP2, UBE2V2, NDUFAB1, EIF4A1, ST13, CPSF2, PANK3, MRPL44, MRPL3, ETFRF1, DNAJA1, TFRC, FRG1BP, RPL22L1, MAGEA2B, RAB10, CBX3, MSL3B, CRNKL1, RPA1, EIF3E
